# Hypoplastic radial head

Organism: Homo sapiens
Source: Human Phenotype Ontology gene annotations

Genes with this phenotype in their diseases (2):
- LMX1B (LIM homeobox transcription factor 1 beta): nail-patella syndrome (OMIM:161200)
- NIPBL (NIPBL cohesin loading factor): Cornelia de Lange syndrome 1 (OMIM:122470)

Identifier: HP:0003997
Synonyms: Small radial head
Parent terms: is a Abnormality of the radial head
